Organism: Homo sapiens
Source: Human Phenotype Ontology gene annotations

Genes in whose patients this phenotype was looked for and not seen (2):
- FTH1 (ferritin heavy chain 1): hemochromatosis type 5 (OMIM:615517, 0/4)
- SLC31A1 (solute carrier family 31 member 1): neurodegeneration and seizures due to copper transport defect (OMIM:620306, 0/2)

Further genes annotated to more specific terms (9):
- AP1B1 (adaptor related protein complex 1 subunit beta 1)
- AP1S1 (adaptor related protein complex 1 subunit sigma 1)
- ATP7A (ATPase copper transporting alpha)
- ATP7B (ATPase copper transporting beta)
- COG2 (component of oligomeric golgi complex 2)
- CP (ceruloplasmin)
- SLC33A1 (solute carrier family 33 member 1)
- VMA12 (vacuolar ATPase assembly factor VMA12)
- VMA22 (vacuolar ATPase assembly factor VMA22)

Phenotype: Abnormal circulating ceruloplasmin concentration
Any deviation from the normal concentration of ceruloplasmin in the blood circulation.
Identifier: HP:0033144
Synonyms: Abnormal ceruloplasmin level
Parent terms: is a Abnormal circulating protein concentration
Child terms with annotated genes: Decreased circulating ceruloplasmin concentration (9); Aceruloplasminemia (1)
